limb dystonia
Homo sapiens, Harmonizome dataset HPO Gene-Disease Associations

A type of dystonia (abnormally increased muscular tone causing fixed abnormal postures) that affects muscles of the limbs. (Human Phenotype Ontology, HP_0002451)

Link: http://compbio.charite.de/hpoweb/showterm?id=HP:0002451
Set type: phenotype
Association: gene-phenotype associations by mapping disease genes to disease phenotypes
Measurement: association by data aggregation

Genes (10):
PRKRA, COL4A1, SLC6A3, GNAL, TH, THAP1, TUBB4A, DDC, ARX, MAPT
